Organism: Drosophila melanogaster
Source: Alliance of Genome Resources disease annotations
Evidence codes: IEA electronic annotation

Associated genes (3):
- Hex-A (Hexokinase A): implicated via orthology, IEA based on GLK1 (Sce)
- Hex-t2 (Hexokinase testis 2): implicated via orthology, IEA based on GLK1 (Sce)
- Sur (Sulfonylurea receptor): implicated via orthology, IEA based on Abcc8 (Mmu)

Further genes annotated to more specific terms (10):
bb8, CG13907, CG8468, Ctns, Gdh, Hex-C, Hex-t1, InR, Irk1, Rim2

Disease: hyperinsulinemic hypoglycemia
A carbohydrate metabolic disorder that involves low blood glucose resulting from an excess of insulin.
Identifier: DOID:13317
Synonyms: autosomal recessive hyperinsulinism; familial hyperinsulinism with pancreatic nesidioblastosis; hyperinsulinemia hypoglycemia of infancy; hyperinsulinemic hypoglycemia of infancy; infancy hyperinsulinemia hypoglycemia; islet cell hyperplasia
Parent terms: is a hypoglycemia
Child terms with annotated genes: familial hyperinsulinemic hypoglycemia 7 (3); familial hyperinsulinemic hypoglycemia 3 (4); familial hyperinsulinemic hypoglycemia 6 (2); familial hyperinsulinemic hypoglycemia 2 (1); familial hyperinsulinemic hypoglycemia 1 (1); familial hyperinsulinemic hypoglycemia 5 (1); familial hyperinsulinemic hypoglycemia 8 (1)
